Organism: Macaca mulatta
Source: Gene Ontology annotations
Aspect: biological process
Evidence codes: ISS sequence or structural similarity

Genes annotated directly (1):
- TYROBP (transmembrane immune signaling adaptor TYROBP): involved in, ISS

GO term: stimulatory killer cell immunoglobulin-like receptor signaling pathway
The series of molecular signals initiated by a ligand binding to a killer cell immunoglobulin-like receptor capable of cellular activation.
Identifier: GO:0002222
Synonyms: stimulatory killer cell immunoglobulin-like receptor signalling pathway; stimulatory KIR signaling pathway
Parent terms: is a innate immune response activating cell surface receptor signaling pathway
